Organism: Danio rerio
Source: Alliance of Genome Resources disease annotations
Evidence codes: IEA electronic annotation

Associated genes (2):
- kcnj2b (potassium inwardly rectifying channel subfamily J member 2b): implicated via orthology, IEA based on KCNJ2 (Hsa)
- kcnj2a (potassium inwardly rectifying channel subfamily J member 2a): implicated via orthology, IEA based on KCNJ2 (Hsa)

Further genes annotated to more specific terms (10):
- asic1a (acid sensing ion channel subunit 1a)
- asic1b (acid sensing ion channel subunit 1b)
- asic1c (acid-sensing (proton-gated) ion channel 1c)
- asic2 (acid sensing ion channel subunit 2)
- asic4a (acid sensing ion channel subunit family member 4a)
- asic4b (acid sensing ion channel subunit family member 4b)
- cacna1sa (calcium voltage-gated channel subunit alpha1 Sa)
- cacna1sb (calcium voltage-gated channel subunit alpha1 Sb)
- scn4aa (sodium channel, voltage-gated, type IV, alpha, a)
- scn4ab (sodium channel, voltage-gated, type IV, alpha, b)

Disease: familial periodic paralysis
A metal metabolism disorder that is characterized by episodes of muscle paralysis in which the affected muscles become flaccid and the deep tendon reflexes disappear. Between the episodes the affected muscles usually work normally, and that are caused by mutations in genes involved in the sodium and calcium channels in nerve cells.
Identifier: DOID:1029
Synonyms: familial periodic paralyses; normokalemic periodic paralyses; normokalemic periodic paralysis
Parent terms: is a muscular disease; is a metal metabolism disorder
Child terms with annotated genes: hyperkalemic periodic paralysis (2); hypokalemic periodic paralysis (10)
